EPHA4 (EPH receptor A4)
Homo sapiens, KEA3, The Kinase Library library

Content: substrates predicted from peptide-array kinase motifs

Predicted substrates (73):
ABI1, ABRAXAS2, AKAP8, ANKLE2, ANTXR1, APC, ARAP1, ARAP3, ARHGAP35, ARHGEF10L, ARID4B, BAP1, BCR, BLNK, CAPN2, CD22, CD79B, CENPE, CFAP97, DBNL, DDX39B, DICER1, DOK1, DPF2, DYNC1LI1,
DYNC1LI2, EPB41L2, FCRL3, FGD6, FYB2, GAREM1, GAREM2, GCSAML, HBS1L, HCLS1, IPO8, IRS2, JAK2, LAT, LAX1, LCP2, LSM14B, MAGED2, MCEMP1, NEK9, PAG1, PAWR, PJA2, PPARG, PRAM1,
PRKACB, PRRC2A, PRRG1, PTK2, PTK2B, PTPRB, RABL6, RBM6, SCARF1, SH2D2A, SKAP1, SKAP2, SLC4A1, THEMIS2, TIAM1, TOM1L1, TRIP10, TWF1, U2SURP, VAV1, VAV2, YEATS2, ZNF598
